Compound: PD226782
Species: Homo sapiens
Database: Probes & Drugs

Targets (4):
- LMNA (lamin A/C): biochemical pActivity 8.46
- TGR: biochemical pActivity 4.6
- MAPK1 (mitogen-activated protein kinase 1): biochemical pActivity 4.8
- ALDH1A1 (aldehyde dehydrogenase 1 family member A1): biochemical pActivity 4.85
